Organism: Drosophila melanogaster
Source: Gene Ontology annotations
Aspect: biological process
Evidence codes: IMP mutant phenotype

Genes annotated directly (1):
- dimm (dimmed): involved in, IMP PMID:16870731

Further genes annotated to more specific terms (9):
AdipoR, Akh, Gbp1, Glut1, Itpr, JhI-21, Rab1, teq, unc-104

GO term: positive regulation of hormone secretion
Any process that activates or increases the frequency, rate or extent of the regulated release of a hormone from a cell.
Identifier: GO:0046887
Synonyms: up regulation of hormone secretion; up-regulation of hormone secretion; upregulation of hormone secretion
Parent terms: is a positive regulation of cell communication; is a positive regulation of signaling; is a regulation of hormone secretion; is a positive regulation of secretion by cell
Regulates: positively regulates hormone secretion
Child terms with annotated genes: positive regulation of peptide hormone secretion (8); positive regulation of steroid hormone secretion (1)
